Transcription factor: POU4F2 (POU class 4 homeobox 2)
Species: Homo sapiens
Database: ChEA3 tissue library, fibroblast
Content: genes co-expressed with the factor in samples of this tissue

Co-expressed genes (300):
OR52E3P, REXO1L8P, LLNLF-136C3.1, RP11-290L1.6, RP5-837O21.2, PROP1, MTND4P20, GSTA10P, RP1-142F18.2, OR4G11P, RP11-159K7.1, DUSP8P2, PLEKHG7, ACTR3BP6, SLC25A6P1, AC019178.3, GPR45, GAPDHP52, IL13, ENPP7, VN1R87P, RP11-1223D19.5, RP11-191L9.5, AC008694.3, LHFPL3,
THAP12P6, KLK12, R3HDM2P2, DUX4L9, SPATA31D1, RFX6, TNRC18P3, TMEM252, AC060834.2, PRAMEF33, RS1, TGM6, TRAF6P1, RP11-417L14.1, FGFBP2, NLRP4, CCDC179, RP11-333A23.2, CLEC6A, SLC22A7, U40455.1, DPPA5, MED15P6, MEIOSIN, OR7E37P,
FAM197Y8, HAO2, FIGNL2, SLC16A11, NF1P7, DLX5, GIMAP4, PNCK, SLC6A10P, C1orf87, DUSP8P1, CLEC12B, UCP3, NR1H4, TUBAL3, NRG2, VSIG8, RP11-885B4.2, WDR87, CYP1D1P, GABRA1, SH2D7, RP11-15K19.2, RPL23AP35, UPP2,
KRTAP4-16, HS3ST4, PCDH8P1, RBBP8P1, SNX18P12, TMCO5B, RP11-350E12.5, PHACTR3, PRODH2, FOXI2, PAH, AC026369.1, DUX4, NOXRED1, SUCLG2P4, SACK1B, EXOC3L4, ATP13A4, AFF2, RP4-791K14.2, FZD10, ANKRD34A, SPDYE7P, AC112198.1, GARIN1B,
UCN3, MYO16, ARHGAP30, DPEP3, FASLG, GAD2, STAR, KLRK1, IFNL3P1, AC096664.1, SETP22, EPHA6, PURG, RP11-54D18.2, NTNG2, RLIMP2, BSN, RP13-608F4.5, SACK1H, RD3, DLX3, RP1-296G17.3, GDF7, OR7E148P, PROCA1,
ANKRD20A9P, OTOA, ADAMTS18, PHB1P9, MTCO1P24, NKD2, RP11-329N22.2, NAA11, DGAT2, MESP2, CHRD, MAFA, LMOD2, SEZ6L, EMCN, PKHD1L1, ZNF837, POU3F3, TNFRSF17, TSPAN32, KLF15, RP11-252A24.2, AC004019.10, RP5-928E24.4, SLITRK2,
MUC6, VSX1, USH2A, ERLIN2, AICDA, SKOR2, MEIG1, PLB1, AC009487.6, GABRA3, ASIC4, TBR1, LRFN1, HS3ST2, BRSK2, PCBD2, LDLRAD4, RIPPLY3, PPIAL4G, OPRL1, PPP1R9A, ARK2C, ADPRHL1, PCYT1B, GS1-309P15.4,
SHISA9, MICAL2, RP11-638L3.4, NOVA1, RAB26, ANGPT4, AC008686.1, MOBP, MDGA2, RND1, VXN, IQCN, CSPG5, AC004386.4, IL31RA, CRB1, MIR9-1HG, ABC7-42418200C9.1, CCDC170, DYDC2, DMRTA1, PSD4, GDF5-AS1, SLC12A1, FAM110D,
PTPRO, FOXO3B, FLRT1, ITPRID1, AC092638.2, SNTN, CCDC78, ATP8A2, SPTSSB, ADRB3, RASA4B, FAM180B, FAM124B, CD180, C1QC, KB-1980E6.2, MAS1, DOK3, CCL16, CTD-2062F14.2, PFN4, ADRB1, HNF1B, NANOGP1, SKIDA1,
TMPRSS11B, POM121L9P, ADCYAP1R1, RP11-333E13.4, TCEANC, KCNJ16, TRMT9B, FOXB1, YBX1P10, GAN, FUT2, NMNAT2, CDC42BPG, AC026271.5, DCAKD, HS3ST3B1, GSTO2, CD300E, CCR6, PXYLP1, ASPA, MICA, ZNF688, BCL10, PAX6,
SDK2, RAB37, KDM6B, BX004987.1, DDX43, AC083899.1, DNAJB5P1, TMEM41A, PPIE, ADAM28, CDH8, SAMD14, AFMID, DNAJB13, MSX1, PAK5, SENP2, SLC16A10, SRARP, ICA1, LASP1NB, CTC-479C5.12, RPLP0P2, DOK2, RP11-822E23.6,
AC074141.3, ARHGAP4, NAIF1, TRAF3IP3, APOA2, DAPK2, UBE3D, SRRM4, KDM3B, ETV3, LMNTD1, SYT12, GATM, LMX1B, ZNF48, TMPRSS13, AQR, TDRD12, TEX2, PEAK3, PROSER3, SCLY, TCAM1P, HTRA4, RIMS3
